central nervous system germ cell tumor
Homo sapiens, Rat Genome Database disease ontology annotations

A central nervous system cancer that is characterized by tumors near the pineal gland, the pituitary gland and the tissue just above it, develops from mismigrational pluripotent embryonic cells that remain in the brain after birth, has material basis in abnormally proliferating cells derives from germ cells.

Identifier: DOID:4439
Synonyms: central nervous system germ cell tumour; germ cell tumor of the CNS; germ cell tumour of the CNS
Parent terms: is a germ cell cancer; is a central nervous system cancer
Child terms with annotated genes: central nervous system neuroblastoma (2); central nervous system germinoma (1)
Evidence codes: IAGP association of genotype and phenotype

Genes annotated directly (3):
- CBL (Cbl proto-oncogene): IAGP from ClinVar PMID:19387008
- RAF1 (Raf-1 proto-oncogene, serine/threonine kinase): IAGP from ClinVar PMID:17603482
- RRAS2 (RAS related 2): IAGP from ClinVar PMID:25741868

Further genes annotated to more specific terms (3):
AKT3, KIT, DIS3
